# GOBP_L_GLUTAMATE_CATABOLIC_PROCESS

Organism: Homo sapiens
Source: MSigDB 2026.2.Hs, GO biological process

L-glutamate catabolic process

Members (10):
ALDH18A1 GAD1 GLUD1 GLUD2 GLUL OAT PYCR1 PYCR2 RIMKLA RIMKLB

Exact source: GO:0006538
